Organism: Homo sapiens
Source: Harmonizome dataset HMDB Metabolites of Enzymes
Set type: metabolite
Association: protein-metabolite associations by manual literature curation
Measurement: association by literature curation

Genes (34):
LIPA, LPL, PNPLA3, MGLL, MOGAT1, PNLIPRP2, APOA5, APOB, MOGAT2, DGAT2, CES1, APOA1, MTTP, CETP, DGAT1, CPT1A, PNLIPRP1, MOGAT3, LIPF, APOE, APOA4, PLB1, LIPE, APOC3, PNPLA4,
SLC27A1, CPT1B, LIPG, PNLIP, CPT2, LIPC, CEL, P4HB, CD36

Set: TG(18:1(11Z)/20:3n6/18:2(9Z,12Z))
Link: http://www.hmdb.ca/metabolites/HMDB49456
